dsfsa
Homo sapiens, Enrichr library Enrichr Users Contributed Lists 2020

Set type: gene lists contributed by users
Resource: https://maayanlab.cloud/Enrichr

Genes (682):
ABI2 ABRACL ACOT4 ACP5 ACTB ACTR2 ACTR3 ADAM15 ADAM22 ADAM23 ADAM8 ADAM9 ADAMTS6 ADAMTSL1 ADNP ADRA1B AGBL4 AK4 AK4P3 AKR1A1 ALDOA ALOX5AP AMBP ANK2 ANK3
ANXA1 ANXA2 ANXA2P2 ANXA3 ANXA5 AP2S1 AP3S1 APBB1 APOE APP ARF4 ARG1 ARHGAP21 ARHGAP8 ARHGDIA ARHGDIB ARHGEF9 ARIH1 ARL6IP1 ARMCX1 ARPC1B ARPC2 ARPC3 ARPC4 ARPC5
ASAH1 ASTN1 ATOX1 ATP6AP2 ATP6V0B ATP6V1E1 B2M B3GNT5 BAX BCL11A BCL11B BICD1 BLVRA BLVRB BOLA2 BOLA2B BRICD5 BRPF3 BSG BST2 BZW1 C1QA C1QB C1QC C3AR1
C5AR1 CALM1 CALR CAMK2B CAMTA1 CANX CAP1 CAPG CAPNS1 CAPZA2 CAPZB CCL2 CCL4 CCL4L1 CCL4L2 CCL7 CCL8 CCND1 CCNL1 CCNYL1 CCNYL2 CCNYL3 CCR1 CCR5 CCT3
CCT6A CCT8 CD14 CD302 CD36 CD38 CD48 CD52 CD53 CD63 CD68 CD84 CD9 CDC42 CDC42BPA CDH11 CELF1 CFAP44 CFP CH25H CHCHD1 CHN1 CLDN15 CLDN20 CLEC4D
CLIC1 CLSTN3 CLTA CLTC CMPK1 CNBP CNDP2 CNOT2 COL12A1 COL6A6 COTL1 COX17 COX5A COX6B1 COX6C COX7A2 COX7A2P2 COX7B COXFA4 CREG1 CRIP1 CRK CSF1R CSNK1A1 CST3
CSTB CSTF3 CTSB CTSC CTSD CTSL CTSS CTSV CTSZ CTTN CUL3 CXCL1 CXCL2 CXCL3 CXXC4 CYB5A CYB5R3 CYP26B1 CYTH4 DAB2 DAD1 DBI DCUN1D1 DCUN1D4 DDOST
DDR1 DDX3X DDX5 DHX15 DHX30 DHX33 DLX1 DMD DMPK DNAJB11 DNAJC19 DOCK3 DOK2 DPF3 DPM1 DPYSL3 DSP EBF1 EEF2 EFHD2 EFNA3 EFNA5 EFNB2 EGR1 EIF1
EIF4G2 EIF5 EIF5A EIF5AL1 ELAVL2 EMP3 ENAH ENY2 ERP29 ETF1 EXT1 EXTL2 F13A1 F7 FABP7 FAF2 FBXO33 FBXW11 FCER1G FGF5 FHL1 FIGN FKBP11 FMR1NB FOLR2
FOLR3 FOXN3 FOXP2 FPR1 FST FSTL1 FTH1 FXYD5 GABARAP GABBR1 GALNT13 GCLM GDI2 GJA1 GLRX GMNN GMPPB GNAS GNB1 GNB2 GPATCH8 GPNMB GPR84 GPX1 GPX7
GRIK2 GRN GSN GSPT1 HAT1 HEXA HID1 HINT1 HIRA HK3 HMOX1 HNRNPA1 HNRNPA1L2 HNRNPA1L3 HNRNPA2B1 HNRNPAB HNRNPD HNRNPH1 HNRNPH3 HNRNPM HNRNPR HOXA5 HOXB3 HOXB5 HOXC10
HOXC6 HOXC8 HOXD8 HSBP1 HSD11B1 HSD17B12 HSF2BP HSP90AB1 HSP90AB3P HSP90B1 HSP90B2P HSPA1B HSPA5 HTR7 HYPK ID1 ID2 ID3 IER3 IFITM1 IFITM2 IFITM3 IGF2BP2 IGFBP7 IL1B
IL31RA INHBA IRX6 ITGAM ITGB1 ITGB1BP2 ITGB2 ITM2B JARID2 KCMF1 KCNC4 KCNMA1 KCNRG KLF7 KLRD1 KPNA4 LAMP1 LAMP2 LAPTM4A LARS2 LAT2 LBP LCP1 LGALS1 LGALS3
LGALS3BP LGMN LIMCH1 LIPA LRP1 LRRC27 LRRN3 LSM12 LST1 LTBP2 LY6E LY86 MAGI1 MAMDC4 MANF MARCO MAT2A MATR3 MCFD2 MCL1 MDH2 MECOM MED13 MEIS1 MEIS2
MEMO1 MEST METRNL MFSD1 MGP MLLT10 MME MMP14 MMP16 MORC4 MPEG1 MPP1 MRC1 MRC2 MRPL13 MRPL18 MRPL33 MRPL52 MRPS14 MS4A7 MSANTD3-TMEFF1 MSI2 MSL1 MSN MSR1
MTDH MTUS1 MYO1B NDUFA1 NDUFA2 NDUFA3 NDUFA6 NDUFAF6 NDUFB6 NDUFB8 NDUFB9 NDUFC1 NDUFV2 NEDD8 NEU2 NFAT5 NFIB NKG7 NME1 NNAT NOG NOVA1 NPC2 NPR2 NR2F1
NR2F2 NR4A2 NREP NRG2 NRN1 NT5E NTPCR OAZ2 OGT OLR1 OSBPL6 OSCAR OST4 OSTC OSTF1 P4HB PA2G4 PABPC1 PABPC3 PABPC4 PAIP2 PAPOLA PARD3 PAX2 PAX6
PBX1 PBX3 PCBP2 PCDH9 PCDHA9 PDIA3 PDIA6 PDPN PF4 PF4V1 PFDN5 PFN1 PFN2 PHC2 PHF12 PHF21A PHF3 PICALM PIK3R3 PITPNA PITX2 PKIA PLAU PLD3 PLEK
PLEKHB1 PLIN2 PMP22 POMP PORCN POU6F2 PPIB PPP1CA PRDX2 PRDX5 PRELID1 PRKD1 PRKG1 PRR7 PRRX1 PSMA1 PSMA2 PSMA6 PSMA7 PSMB1 PSMB2 PSMB4 PSMB6 PSMB7 PSMC3
PSMD14 PSMD8 PTBP2 PTPN6 PTPRF PUM1 PUM2 PXDC1 QTMAN RAB11A RAB32 RAB5C RANBP1 RAP1B RAP1BL RAPGEF4 RARRES2 RBBP4 RBFOX2 RBM12 RBM39 RBM6 RBMX RBPMS REEP2
RFX3 RHOA RNASE4 RNASEK RNF11 RNF130 RNF149 RNH1 ROBO1 RPL13A RPL22 RPL32 RPL34 RPL4 RPL8 RPN1 RPS12 RPS15 RPS15A RPS21 RPS27L RPS3 RPS5 RPS6KA3 RPS6KA6
RPS6KB1 RRAGC RTN4 RUNX2 RYK S100A10 S100A4 S100A6 SAT1 SATB1 SATB2 SDCBP SDF2L1 SDHC SDHD SEC11C SEMA6A SERP1 SETD5 SF3B1 SH2D6 SH3BGRL SH3BGRL3 SHANK1 SKAP2
SLC13A3 SLC16A2 SLC20A1 SLC22A23 SLC35D1 SLC3A2 SLC7A8 SLIT2 SLITRK5 SMAD7 SMARCA1 SMARCD3 SMARCE1 SMG6 SMIM15 SMPDL3A SNAP25 SNRPB SNRPD3 SNRPN SNURF SNX1 SNX2 SNX3 SNX5
SOAT2 SOBP SOCS3 SOX12 SPCS1 SPP1 SPRY4 SPTSSA SQSTM1 SRC SRGN SRP14 SRPK1 SRSF1 SRSF10 SRSF6 SSBP2 SSPN SSR3 SSR4 ST13 ST13P4 ST13P5 STAB1 STARD10
STC1 SUZ12 SWI5 SYNCRIP SZRD1 TAF10 TAF9 TAGLN2 TALDO1 TANC2 TBCB TBXAS1 TCP1 TEAD1 TENM3 TEX12 TGFBI TGM2 THRA THTPA TIAL1 TIMM13 TM4SF1 TMBIM6 TMEFF1
TMEM256 TMEM50A TMEM59 TMSB4X TNC TNIK TNNC1 TOMM7 TPI1 TREM1 TREM2 TRIM46 TRIP12 TRPC1 TSPO TTC3 TTLL9 TXNIP TYROBP UBE2D3 UBE2E2 UBE2K UBFD1 UBL5 UBLCP1
UCP2 UFM1 UQCC2 UQCR10 UQCRB UQCRH UQCRHL UQCRQ UXT VAMP8 VAPA VCAN VEGFA VGLL3 VIM VMP1 VPS29 VPS35 WBP1L WDR1 WDR20 WFIKKN1 YBX1 YWHAB YWHAE
YY1 ZFAND5 ZFHX4 ZFR ZFYVE9 ZMYM3 ZMYM4
